Organism: Homo sapiens
Source: Enrichr library Rare Diseases GeneRIF ARCHS4 Predictions
Set type: genes associated with a disease
Resource: https://www.ncbi.nlm.nih.gov/gene/about-generif

Genes (200):
TBC1D2B, HK3, TBXAS1, BCL3, TYROBP, CDC42SE1, EMILIN2, TYMP, TYK2, SUN2, C3AR1, FGL2, WIPF1, ELF4, TPP1, PTPN6, TNIP1, HLA-DRB1, NAGK, ARAP1, EFHD2, CSF2RB, CCR5, LRRC25, LCP2,
APBB1IP, CTSH, LITAF, PNPLA6, NCF2, PIK3R5, PTPRJ, ADCY7, CSF1R, SMAP2, TNFRSF14, SQOR, ADGRE5, FERMT3, TAP1, RIN3, WDFY4, VASP, TLR4, RHOG, LILRB3, PIK3AP1, PSAP, NLRC5, IRF1,
ARHGAP45, MGAT1, PTK2B, CD86, NUCB1, HLA-E, IGSF6, LCP1, MAN2B1, ADA2, HLA-DPB1, RASSF5, KLF13, HLA-DMB, DOK2, LSP1, C1QA, DOCK2, LAPTM5, PTPRE, NCF1, RASSF2, TFEB, GBP2, CCR1,
PPP1R18, TNFSF12, MVP, NCKAP1L, TGOLN2, CMKLR1, CYTH4, ARHGAP27, ARHGAP30, SIGLEC1, NCF1C, MYO9B, TNFRSF1B, MYO1F, OGFR, STX11, CTSB, PLEKHO2, FCGR3A, GAS7, IL10RA, SAMHD1, CYBA, TLR8, HCLS1,
SPI1, PTAFR, RELB, C1QC, APOBR, FURIN, ITM2B, TMEM127, IFNGR2, TLN1, TOM1, FCGRT, CORO1A, MPEG1, SH3BP1, AKNA, HLA-DPA1, OSCAR, HCK, IRF5, TEP1, GMIP, CSK, ARHGAP25, CD68,
SECTM1, GRN, RPS6KA1, ARPC1B, IFI30, FGD2, LRP10, PLEKHM2, FCGR2C, STAT6, SLC43A2, OGFRL1, ALOX5, KCNAB2, LGALS9, NINJ1, FGR, NCF1B, VAV1, CD163, HLA-B, ATP6V1B2, CYTH1, LILRB2, ITGAX,
TCIRG1, SIPA1, THEMIS2, PILRA, SIRPA, IL4R, LILRB1, ITGAM, CCDC88B, ARRB2, EHBP1L1, FCER1G, VSIR, HLA-A, CTSZ, ADAM8, FPR3, ANXA11, CD14, EVI2A, NPL, LYN, WAS, PRKCD, ARHGAP31,
GNAI2, CD53, CD4, PPM1M, ABR, SUSD6, LILRB4, UNC93B1, RAPGEF1, FMNL1, SBNO2, C5AR1, NOD2, AOAH, IL17RA, TLR2, IRF9, PLCB2, SIGLEC9, PPP1R9B, DOCK10, SLC15A3, CTSS, PLEKHO1, GPSM3

Gene set: Chronic inflammatory demyelinating polyneuropathy
